Organism: Mus musculus
Source: MSigDB 2026.2.Mm, Mammalian Phenotype Ontology

Members (18):
- Aldh1a2 (aldehyde dehydrogenase family 1, subfamily A2)
- Baz1b (bromodomain adjacent to zinc finger domain, 1B)
- Fgfr1 (fibroblast growth factor receptor 1)
- Foxo1 (forkhead box O1)
- Gata3 (GATA binding protein 3)
- Gng5 (G protein subunit gamma 5)
- Gtf2i (general transcription factor II I)
- Gtf2ird1 (general transcription factor II I repeat domain-containing 1)
- Hand2 (heart and neural crest derivatives expressed 2)
- Mecom (MDS1 and EVI1 complex locus)
- Med23 (mediator complex subunit 23)
- Mycn (Mycn proto-oncogene, bHLH transcription factor)
- Setd2 (SET domain containing 2)
- Stk11 (serine/threonine kinase 11)
- Tbx1 (T-box 1)
- Tcof1 (treacle ribosome biogenesis factor 1)
- Tdg (thymine DNA glycosylase)
- Vegfa (vascular endothelial growth factor A)

Gene list: MP_PHARYNGEAL_ARCH_HYPOPLASIA
decrease in the number of normal cells in normal arrangement in the pharyngeal arches, typically resulting in decreased size
Exact source: MP:0003873
